# Thyrotoxic periodic paralysis

Organism: Homo sapiens
Source: DisGeNET, all sources
Class: Disease or Syndrome

Score 0.3 or more (3):
- KCNJ18 (potassium inwardly rectifying channel subfamily J member 18)
- CACNA1S (calcium voltage-gated channel subunit alpha1 S)
- GABRA3 (gamma-aminobutyric acid type A receptor subunit alpha3)

Score 0.1 to 0.3 (3):
AAMDC DCHS2 HLA-DPA2

Score below 0.1, mostly text-mined (9):
KCNJ2, ADRB2, HLA-A, HLA-DQA1, SCN4A, ABCC8, KCNE3, ATP1B4, TNS3

UMLS: C0268446
